# OBP4 (AT5G60850) (part 1 of 4)

Organism: Arabidopsis thaliana
Source: AGRIS AtRegNet

DAP-seq targets, PMID 27203113 (10435):
3BETAHSD/D2, 4CL1, 4CL3, 4CL5, 5-FCL, 5PTASE11, 5PTASE13, 5PTase14, A/N-InvC, A/N-InvD, AACT1, AAE13, AAE15, AAE16, AAE17, AAE3, AAP1, AAP3, AAP4, AAP5, AAP8, AARE, AATP1, ABA4, ABCA2,
ABCA3, ABCA4, ABCA7, ABCB1, ABCB11, ABCB17, ABCB18, ABCB19, ABCB2, ABCB22, ABCB25, ABCB26, ABCB27, ABCB28, ABCB6, ABCB9, ABCC1, ABCC11, ABCC12, ABCC13, ABCC2, ABCC3, ABCC5, ABCC7, ABCC8,
ABCD1, ABCF1, ABCF3, ABCG1, ABCG11, ABCG16, ABCG21, ABCG22, ABCG23, ABCG25, ABCG26, ABCG29, ABCG3, ABCG32, ABCG34, ABCG39, ABCG4, ABCG9, ABCI11, ABCI14, ABCI16, ABCI20, ABCI9, ABF2, ABF3,
ABF4, ABI3, ABI4, ABO3, ABS2, ACA1, ACA10, ACA2, ACA4, ACA7, ACA9, ACAT2, ACBP1, ACBP2, ACC2, ACD5, ACD6, ACHT4, ACHT5, ACI1, ACL, ACL5, ACLA-1, ACLB-1, ACO1,
ACO2, ACR10, ACR11, ACR4, ACR8, ACS, ACS11, ACS5, ACS6, ACS8, ACT11, ACT4, ACT7, ACT8, ACT9, ADAP, ADC2, ADF4, ADF5, ADG1, ADH1, ADK1, ADNT1, ADPG1, ADR1,
ADS1, ADS2, ADS4, ADSS, ADT1, ADT2, ADT4, AE7, AER, AFH14, AFO, AFP2, AFR, AG, AGAL2, AGC2-1, AGD2, AGD5, AGD6, AGD9, AGF2, AGG3, AGK2, AGL103, AGL15,
AGL16, AGL18, AGL19, AGL20, AGL23, AGL24, AGL28, AGL31, AGL34, AGL36, AGL42, AGL46, AGL48, AGL55, AGL6, AGL61, AGL62, AGL65, AGL71, AGL77, AGL79, AGL8, AGL90, AGL91, AGL94,
AGO1, AGO10, AGO2, AGO3, AGO4, AGO5, AGO6, AGO7, AGO9, AGP1, AGP10, AGP12, AGP15, AGP17, AGP18, AGP20, AGP21, AGP24, AGP25, AGP27, AGP4, AGP41, AGP5, AGP7, AGT3,
AGY1, AHL19, AHL22, AHP2, AHP3, AHP4, AIL6, AIM1, AIP2, AIRP1, AIRP2, AK-HSDH I, AK-HSDH II, AK-LYS1, AKINBETA1, AKN2, AKR4C10, AL5, AL6, ALA3, ALATS, ALB3, ALD1, ALDH10A8, ALDH22A1,
ALDH2B4, ALDH2B7, ALDH2C4, ALDH7B4, ALE1, ALE2, ALL1, ALMT1, ALMT9, ALN, ALPHA DOX2, alpha-ADR, ALPHA-SNAP2, ALPHA-VPE, ALY1, ALY3, AMS, AMSH1, AMSH3, AMY1, AN3, ANAC026, ANNAT1, ANNAT3, ANNAT4,
ANT1, ANTR2, AO4, AOAT2, AOC3, AOC4, AOP2, AOP3, AOX1A, AOX1D, AP2, AP3, AP4.3A, APC11, APC2, APC3, APC4, APC8, APEM9, APG7, APG8A, APK, APK3, APL3, APL4,
APM1, APO1, APPR6, APR1, APRL6, APRR2, APRR6, APRR8, APS2, APS3, APT2, APT3, APX2, APX3, AR781, AR791, ARA1, ARA12, ARA4, ARA6, ARAB-1, ARAC9, ARASP, ARC5, ARCK1,
ARD3, AREB3, ARF1, ARF11, ARF12, ARF17, ARF19, ARF1A1C, ARF3, ARF4, ARF9, ARFA1B, ARFB1A, ARFB1C, ARG1, ARGAH1, ARGOS, ARI2, ARI6, ARI8, ARK2, ARK3, ARL1, ARL2, ARLA1A,
ARLA1D, ARO1, ARO4, ARP1, ARP4, ARPC4, ARR11, ARR6, ARR7, ARR9, ArRABA1h, AS1, AS2, ASA1, ASD2, ASE3, ASG4, ASG5, ASHH1, ASHH3, ASL1, ASL15, ASL5, ASML2, ASP1,
ASP2, ASP3, ASP4, ASPG1, AST56, ASY1, AT-HF, AT-HSFB2B, AT-IE, AT1G01115, AT1G01130, AT1G01150, AT1G01225, AT1G01240, AT1G01250, AT1G01260, AT1G01305, AT1G01320, AT1G01390, AT1G01450, AT1G01453, AT1G01500, AT1G01630, AT1G01830, AT1G01840,
AT1G01930, AT1G02020, AT1G02074, AT1G02080, AT1G02150, AT1G02210, AT1G02228, AT1G02260, AT1G02305, AT1G02360, AT1G02370, AT1G02380, AT1G02391, AT1G02460, AT1G02470, AT1G02490, AT1G02630, AT1G02710, AT1G02890, AT1G02960, AT1G02990, AT1G03020, AT1G03030, AT1G03040, AT1G03150,
AT1G03270, AT1G03280, AT1G03340, AT1G03365, AT1G03440, AT1G03590, AT1G03620, AT1G03670, AT1G03687, AT1G03720, AT1G03730, AT1G03890, AT1G03910, AT1G04030, AT1G04040, AT1G04090, AT1G04140, AT1G04150, AT1G04290, AT1G04300, AT1G04320, AT1G04330, AT1G04430, AT1G04470, AT1G04500,
AT1G04501, AT1G04670, AT1G04680, AT1G04684, AT1G04720, AT1G04770, AT1G04790, AT1G04840, AT1G04880, AT1G04890, AT1G04990, AT1G05070, AT1G05140, AT1G05150, AT1G05170, AT1G05205, AT1G05290, AT1G05310, AT1G05330, AT1G05370, AT1G05380, AT1G05520, AT1G05562, AT1G05577, AT1G05670,
AT1G05675, AT1G05710, AT1G05720, AT1G05740, AT1G05785, AT1G05920, AT1G05925, AT1G06020, AT1G06070, AT1G06090, AT1G06149, AT1G06200, AT1G06250, AT1G06340, AT1G06360, AT1G06420, AT1G06450, AT1G06470, AT1G06475, AT1G06500, AT1G06580, AT1G06590, AT1G06690, AT1G06710, AT1G06810,
AT1G06830, AT1G06840, AT1G06890, AT1G06930, AT1G06960, AT1G06990, AT1G07030, AT1G07070, AT1G07135, AT1G07200, AT1G07210, AT1G07300, AT1G07473, AT1G07480, AT1G07520, AT1G07550, AT1G07560, AT1G07650, AT1G07690, AT1G07750, AT1G07870, AT1G07920, AT1G07990, AT1G08035, AT1G08050,
AT1G08165, AT1G08270, AT1G08315, AT1G08350, AT1G08440, AT1G08530, AT1G08590, AT1G08800, AT1G08890, AT1G08940, AT1G09040, AT1G09130, AT1G09150, AT1G09170, AT1G09195, AT1G09200, AT1G09280, AT1G09290, AT1G09300, AT1G09320, AT1G09410, AT1G09460, AT1G09480, AT1G09500, AT1G09520,
AT1G09575, AT1G09580, AT1G09640, AT1G09650, AT1G09665, AT1G09740, AT1G09812, AT1G09820, AT1G09880, AT1G09932, AT1G09980, AT1G10020, AT1G10040, AT1G10090, AT1G10095, AT1G10120, AT1G10150, AT1G10300, AT1G10385, AT1G10390, AT1G10610, AT1G10640, AT1G10650, AT1G10660, AT1G10747,
AT1G10750, AT1G10820, AT1G10850, AT1G10865, AT1G10890, AT1G11030, AT1G11060, AT1G11070, AT1G11112, AT1G11120, AT1G11125, AT1G11160, AT1G11170, AT1G11185, AT1G11210, AT1G11230, AT1G11362, AT1G11380, AT1G11620, AT1G11660, AT1G11670, AT1G11700, AT1G11730, AT1G11740, AT1G11915,
AT1G11920, AT1G11940, AT1G11950, AT1G11960, AT1G12100, AT1G12120, AT1G12180, AT1G12190, AT1G12211, AT1G12310, AT1G12380, AT1G12411, AT1G12440, AT1G12451, AT1G12490, AT1G12620, AT1G12660, AT1G12672, AT1G12720, AT1G12805, AT1G12890, AT1G12930, AT1G12938, AT1G13195, AT1G13230,
AT1G13310, AT1G13360, AT1G13380, AT1G13390, AT1G13605, AT1G13640, AT1G13670, AT1G13680, AT1G13920, AT1G13930, AT1G14020, AT1G14040, AT1G14048, AT1G14130, AT1G14190, AT1G14210, AT1G14240, AT1G14345, AT1G14470, AT1G14480, AT1G14490, AT1G14518, AT1G14590, AT1G14630, AT1G14640,
AT1G14642, AT1G14686, AT1G14688, AT1G14730, AT1G14755, AT1G14770, AT1G14910, AT1G14970, AT1G15090, AT1G15140, AT1G15200, AT1G15230, AT1G15270, AT1G15290, AT1G15370, AT1G15410, AT1G15450, AT1G15480, AT1G15490, AT1G15560, AT1G15670, AT1G15740, AT1G15757, AT1G15810, AT1G15860,
AT1G15970, AT1G16000, AT1G16022, AT1G16040, AT1G16220, AT1G16310, AT1G16445, AT1G16500, AT1G16520, AT1G16550, AT1G16630, AT1G16640, AT1G16650, AT1G16670, AT1G16680, AT1G16750, AT1G16760, AT1G16770, AT1G16790, AT1G16800, AT1G16825, AT1G16840, AT1G16960, AT1G17145, AT1G17200,
AT1G17230, AT1G17285, AT1G17340, AT1G17360, AT1G17390, AT1G17495, AT1G17500, AT1G17520, AT1G17640, AT1G17680, AT1G17744, AT1G17780, AT1G17830, AT1G17910, AT1G17940, AT1G18030, AT1G18090, AT1G18265, AT1G18270, AT1G18290, AT1G18410, AT1G18460, AT1G18470, AT1G18490, AT1G18530,
AT1G18610, AT1G18660, AT1G18700, AT1G18770, AT1G18871, AT1G18900, AT1G18960, AT1G19000, AT1G19010, AT1G19025, AT1G19115, AT1G19130, AT1G19160, AT1G19320, AT1G19330, AT1G19370, AT1G19390, AT1G19420, AT1G19470, AT1G19530, AT1G19600, AT1G19690, AT1G19830, AT1G19835, AT1G19840,
AT1G19990, AT1G20030, AT1G20240, AT1G20360, AT1G20370, AT1G20380, AT1G20460, AT1G20530, AT1G20550, AT1G20680, AT1G20690, AT1G20720, AT1G20730, AT1G20735, AT1G20790, AT1G20795, AT1G20800, AT1G20820, AT1G20823, AT1G20870, AT1G20890, AT1G20910, AT1G20970, AT1G21000, AT1G21060,
AT1G21090, AT1G21140, AT1G21150, AT1G21320, AT1G21327, AT1G21340, AT1G21350, AT1G21420, AT1G21475, AT1G21500, AT1G21520, AT1G21528, AT1G21530, AT1G21560, AT1G21610, AT1G21651, AT1G21730, AT1G21738, AT1G21780, AT1G21800, AT1G21810, AT1G21830, AT1G21835, AT1G21920, AT1G21960,
AT1G21990, AT1G22030, AT1G22060, AT1G22065, AT1G22080, AT1G22100, AT1G22110, AT1G22160, AT1G22180, AT1G22190, AT1G22230, AT1G22250, AT1G22290, AT1G22320, AT1G22410, AT1G22440, AT1G22560, AT1G22570, AT1G22600, AT1G22610, AT1G22700, AT1G22730, AT1G22750, AT1G22810, AT1G22882,
AT1G22885, AT1G22910, AT1G22970, AT1G22980, AT1G23050, AT1G23074, AT1G23130, AT1G23170, AT1G23180, AT1G23201, AT1G23205, AT1G23240, AT1G23270, AT1G23330, AT1G23340, AT1G23350, AT1G23390, AT1G23440, AT1G23470, AT1G23510, AT1G23580, AT1G23700, AT1G23770, AT1G23910, AT1G23940,
AT1G23960, AT1G24050, AT1G24095, AT1G24130, AT1G24160, AT1G24210, AT1G24212, AT1G24256, AT1G24310, AT1G24320, AT1G24388, AT1G24440, AT1G24485, AT1G24560, AT1G24570, AT1G24600, AT1G24620, AT1G24650, AT1G24792, AT1G25230, AT1G25260, AT1G25300, AT1G25320, AT1G25422, AT1G25500,
AT1G25570, AT1G26170, AT1G26190, AT1G26200, AT1G26235, AT1G26290, AT1G26330, AT1G26380, AT1G26450, AT1G26590, AT1G26610, AT1G26660, AT1G26680, AT1G26730, AT1G26762, AT1G26771, AT1G26790, AT1G26798, AT1G26799, AT1G26860, AT1G26921, AT1G26930, AT1G26940, AT1G26950, AT1G27040,
AT1G27050, AT1G27070, AT1G27100, AT1G27120, AT1G27170, AT1G27180, AT1G27200, AT1G27210, AT1G27220, AT1G27250, AT1G27290, AT1G27300, AT1G27330, AT1G27350, AT1G27385, AT1G27461, AT1G27570, AT1G27580, AT1G27595, AT1G27620, AT1G27670, AT1G27750, AT1G27752, AT1G27900, AT1G28007,
AT1G28020, AT1G28040, AT1G28070, AT1G28080, AT1G28090, AT1G28100, AT1G28120, AT1G28135, AT1G28190, AT1G28306, AT1G28395, AT1G28400, AT1G28500, AT1G28510, AT1G28580, AT1G28630, AT1G28640, AT1G28740, AT1G28920, AT1G29000, AT1G29030, AT1G29041, AT1G29080, AT1G29120, AT1G29160,
AT1G29195, AT1G29240, AT1G29270, AT1G29290, AT1G29310, AT1G29320, AT1G29470, AT1G29530, AT1G29560, AT1G29640, AT1G29650, AT1G29660, AT1G29715, AT1G29730, AT1G29740, AT1G29810, AT1G29830, AT1G29850, AT1G29950, AT1G29980, AT1G30016, AT1G30050, AT1G30060, AT1G30090, AT1G30150,
AT1G30190, AT1G30250, AT1G30260, AT1G30282, AT1G30290, AT1G30320, AT1G30340, AT1G30350, AT1G30430, AT1G30470, AT1G30660, AT1G30690, AT1G30757, AT1G30760, AT1G30780, AT1G30795, AT1G30820, AT1G30845, AT1G30925, AT1G30930, AT1G30940, AT1G31000, AT1G31050, AT1G31072, AT1G31175,
AT1G31220, AT1G31258, AT1G31300, AT1G31310, AT1G31319, AT1G31355, AT1G31370, AT1G31440, AT1G31485, AT1G31490, AT1G31520, AT1G31530, AT1G31660, AT1G31730, AT1G31750, AT1G31760, AT1G31772, AT1G31780, AT1G31840, AT1G31875, AT1G31900, AT1G31983, AT1G32030, AT1G32090, AT1G32140,
AT1G32172, AT1G32190, AT1G32220, AT1G32250, AT1G32337, AT1G32390, AT1G32420, AT1G32470, AT1G32520, AT1G32530, AT1G32570, AT1G32650, AT1G32670, AT1G32700, AT1G32730, AT1G32860, AT1G32928, AT1G32930, AT1G33030, AT1G33050, AT1G33070, AT1G33080, AT1G33160, AT1G33200, AT1G33230,
AT1G33250, AT1G33260, AT1G33265, AT1G33440, AT1G33470, AT1G33475, AT1G33480, AT1G33550, AT1G33600, AT1G33607, AT1G33680, AT1G33700, AT1G33817, AT1G33870, AT1G33910, AT1G33950, AT1G34030, AT1G34060, AT1G34160, AT1G34220, AT1G34250, AT1G34300, AT1G34320, AT1G34360, AT1G34405,
AT1G34470, AT1G34560, AT1G34590, AT1G34660, AT1G34680, AT1G34770, AT1G34904, AT1G35115, AT1G35143, AT1G35183, AT1G35200, AT1G35270, AT1G35290, AT1G35350, AT1G35365, AT1G35370, AT1G35375, AT1G35465, AT1G35480, AT1G35510, AT1G35535, AT1G35537, AT1G35545, AT1G35570, AT1G35590,
AT1G35630, AT1G35660, AT1G35710, AT1G35745, AT1G35780, AT1G35820, AT1G35840, AT1G35900, AT1G35960, AT1G35980, AT1G36010, AT1G36020, AT1G36030, AT1G36060, AT1G36070, AT1G36095, AT1G36110, AT1G36190, AT1G36200, AT1G36225, AT1G36230, AT1G36270, AT1G36290, AT1G36320, AT1G36360,
AT1G36480, AT1G36510, AT1G36620, AT1G36630, AT1G36640, AT1G36660, AT1G36700, AT1G36730, AT1G36732, AT1G36745, AT1G36890, AT1G36910, AT1G36920, AT1G36922, AT1G36927, AT1G36936, AT1G36940, AT1G36942, AT1G36960, AT1G36970, AT1G36990, AT1G37020, AT1G37030, AT1G37035, AT1G37036,
AT1G37057, AT1G37080, AT1G37100, AT1G37113, AT1G37120, AT1G37162, AT1G38140, AT1G38149, AT1G38185, AT1G40091, AT1G40470, AT1G41820, AT1G41840, AT1G41850, AT1G41860, AT1G42130, AT1G42310, AT1G42350, AT1G42390, AT1G42440, AT1G42450, AT1G42460, AT1G42470, AT1G42480, AT1G42530,
AT1G42580, AT1G42700, AT1G42924, AT1G42980, AT1G43000, AT1G43005, AT1G43030, AT1G43040, AT1G43120, AT1G43145, AT1G43150, AT1G43171, AT1G43270, AT1G43310, AT1G43330, AT1G43387, AT1G43575, AT1G43660, AT1G43665, AT1G43675, AT1G43723, AT1G43760, AT1G43770, AT1G43777, AT1G43820,
AT1G43835, AT1G43897, AT1G43920, AT1G43997, AT1G44010, AT1G44020, AT1G44040, AT1G44075, AT1G44160, AT1G44180, AT1G44286, AT1G44382, AT1G44414, AT1G44542, AT1G44608, AT1G44674, AT1G44790, AT1G44830, AT1G44890, AT1G44920, AT1G44940, AT1G44990, AT1G45015, AT1G45030, AT1G45140,
AT1G45150, AT1G45160, AT1G45207, AT1G45231, AT1G45248, AT1G45688, AT1G46048, AT1G46192, AT1G46336, AT1G46552, AT1G46554, AT1G47271, AT1G47278, AT1G47340, AT1G47370, AT1G47380, AT1G47390, AT1G47400, AT1G47497, AT1G47570, AT1G47578, AT1G47606, AT1G47655, AT1G47670, AT1G47705,
AT1G47730, AT1G47765, AT1G47770, AT1G47790, AT1G47810, AT1G47813, AT1G47860, AT1G47900, AT1G47910, AT1G47930, AT1G47946, AT1G48070, AT1G48080, AT1G48090, AT1G48180, AT1G48210, AT1G48220, AT1G48290, AT1G48325, AT1G48360, AT1G48490, AT1G48530, AT1G48540, AT1G48580, AT1G48590,
AT1G48598, AT1G48745, AT1G48750, AT1G48830, AT1G48840, AT1G48870, AT1G48953, AT1G48960, AT1G48970, AT1G49000, AT1G49200, AT1G49220, AT1G49230, AT1G49310, AT1G49370, AT1G49390, AT1G49460, AT1G49470, AT1G49500, AT1G49520, AT1G49560, AT1G49580, AT1G49590, AT1G49610, AT1G49740,
AT1G49750, AT1G49800, AT1G49830, AT1G49840, AT1G49850, AT1G49900, AT1G49930, AT1G49940, AT1G49990, AT1G50020, AT1G50110, AT1G50120, AT1G50130, AT1G50190, AT1G50325, AT1G50330, AT1G50410, AT1G50470, AT1G50570, AT1G50590, AT1G50603, AT1G50630, AT1G50650, AT1G50730, AT1G50732,
AT1G50750, AT1G50760, AT1G50820, AT1G50930, AT1G50950, AT1G50970, AT1G51050, AT1G51080, AT1G51130, AT1G51172, AT1G51175, AT1G51200, AT1G51230, AT1G51240, AT1G51300, AT1G51310, AT1G51330, AT1G51340, AT1G51350, AT1G51355, AT1G51380, AT1G51400, AT1G51520, AT1G51530, AT1G51538,
AT1G51610, AT1G51670, AT1G51750, AT1G51770, AT1G51805, AT1G51830, AT1G51870, AT1G51890, AT1G51930, AT1G51980, AT1G51990, AT1G52060, AT1G52070, AT1G52130, AT1G52180, AT1G52190, AT1G52300, AT1G52320, AT1G52350, AT1G52360, AT1G52420, AT1G52440, AT1G52540, AT1G52560, AT1G52565,
AT1G52600, AT1G52610, AT1G52615, AT1G52630, AT1G52700, AT1G52820, AT1G52825, AT1G52950, AT1G52990, AT1G53039, AT1G53040, AT1G53050, AT1G53163, AT1G53180, AT1G53210, AT1G53220, AT1G53290, AT1G53330, AT1G53350, AT1G53380, AT1G53410, AT1G53430, AT1G53560, AT1G53625, AT1G53635,
AT1G53645, AT1G53785, AT1G54020, AT1G54070, AT1G54095, AT1G54200, AT1G54220, AT1G54280, AT1G54310, AT1G54320, AT1G54410, AT1G54440, AT1G54460, AT1G54550, AT1G54575, AT1G54600, AT1G54660, AT1G54775, AT1G54820, AT1G54840, AT1G54860, AT1G54890, AT1G54950, AT1G54955, AT1G55050,
AT1G55070, AT1G55100, AT1G55170, AT1G55200, AT1G55210, AT1G55240, AT1G55260, AT1G55265, AT1G55390, AT1G55475, AT1G55525, AT1G55530, AT1G55546, AT1G55550, AT1G55615, AT1G55680, AT1G55690, AT1G55700, AT1G55750, AT1G55790, AT1G55800, AT1G55840, AT1G55950, AT1G55964, AT1G56020,
AT1G56085, AT1G56100, AT1G56130, AT1G56210, AT1G56242, AT1G56310, AT1G56320, AT1G56390, AT1G56418, AT1G56420, AT1G56423, AT1G56460, AT1G56480, AT1G56620, AT1G56630, AT1G56660, AT1G56670, AT1G56700, AT1G57550, AT1G57600, AT1G57610, AT1G57630, AT1G57650, AT1G57660, AT1G57670,
AT1G57690, AT1G57700, AT1G57710, AT1G57720, AT1G57765, AT1G57775, AT1G57777, AT1G57780, AT1G57790, AT1G57810, AT1G57906, AT1G58007, AT1G58010, AT1G58025, AT1G58037, AT1G58040, AT1G58050, AT1G58070, AT1G58090, AT1G58110, AT1G58130, AT1G58235, AT1G58242, AT1G58248, AT1G58420,
AT1G58460, AT1G58561, AT1G58590, AT1G58602, AT1G58643, AT1G59453, AT1G59550, AT1G59675, AT1G59740, AT1G59780, AT1G59790, AT1G59910, AT1G59950, AT1G60010, AT1G60060, AT1G60095, AT1G60160, AT1G60230, AT1G60310, AT1G60480, AT1G60590, AT1G60750, AT1G60783, AT1G60820, AT1G60910,
AT1G61090, AT1G61105, AT1G61150, AT1G61165, AT1G61170, AT1G61190, AT1G61240, AT1G61255, AT1G61260, AT1G61320, AT1G61330, AT1G61350, AT1G61353, AT1G61360, AT1G61390, AT1G61400, AT1G61500, AT1G61575, AT1G61650, AT1G61667, AT1G61730, AT1G61740, AT1G61750, AT1G61795, AT1G61840,
AT1G61850, AT1G61860, AT1G61890, AT1G61910, AT1G61920, AT1G61930, AT1G61960, AT1G62030, AT1G62045, AT1G62085, AT1G62095, AT1G62120, AT1G62130, AT1G62181, AT1G62250, AT1G62270, AT1G62301, AT1G62305, AT1G62310, AT1G62320, AT1G62330, AT1G62370, AT1G62410, AT1G62420, AT1G62421,
AT1G62450, AT1G62480, AT1G62550, AT1G62660, AT1G62766, AT1G62863, AT1G62870, AT1G62880, AT1G62970, AT1G63010, AT1G63040, AT1G63060, AT1G63105, AT1G63110, AT1G63170, AT1G63200, AT1G63205, AT1G63206, AT1G63220, AT1G63300, AT1G63320, AT1G63420, AT1G63430, AT1G63480, AT1G63490,
AT1G63510, AT1G63520, AT1G63530, AT1G63600, AT1G63660, AT1G63720, AT1G63730, AT1G63770, AT1G63835, AT1G63850, AT1G63855, AT1G63950, AT1G63960, AT1G64010, AT1G64020, AT1G64100, AT1G64140, AT1G64142, AT1G64150, AT1G64180, AT1G64195, AT1G64235, AT1G64290, AT1G64330, AT1G64355,
AT1G64380, AT1G64385, AT1G64450, AT1G64540, AT1G64580, AT1G64610, AT1G64620, AT1G64625, AT1G64700, AT1G64760, AT1G64870, AT1G64880, AT1G64890, AT1G64920, AT1G65020, AT1G65080, AT1G65150, AT1G65180, AT1G65270, AT1G65295, AT1G65342, AT1G65352, AT1G65481, AT1G65560, AT1G65570,
AT1G65690, AT1G65710, AT1G65810, AT1G65830, AT1G65875, AT1G65920, AT1G66020, AT1G66080, AT1G66100, AT1G66130, AT1G66173, AT1G66210, AT1G66235, AT1G66250, AT1G66310, AT1G66320, AT1G66330, AT1G66360, AT1G66430, AT1G66450, AT1G66480, AT1G66510, AT1G66530, AT1G66650, AT1G66710,
AT1G66760, AT1G66810, AT1G66850, AT1G66852, AT1G66855, AT1G66890, AT1G66910, AT1G67000, AT1G67010, AT1G67050, AT1G67105, AT1G67120, AT1G67150, AT1G67160, AT1G67190, AT1G67270, AT1G67280, AT1G67325, AT1G67328, AT1G67340, AT1G67365, AT1G67420, AT1G67455, AT1G67530, AT1G67590,
AT1G67640, AT1G67700, AT1G67720, AT1G67750, AT1G67785, AT1G67790, AT1G67792, AT1G67800, AT1G67820, AT1G67865, AT1G67870, AT1G67900, AT1G68140, AT1G68250, AT1G68350, AT1G68360, AT1G68400, AT1G68430, AT1G68490, AT1G68500, AT1G68585, AT1G68630, AT1G68710, AT1G68810, AT1G68820,
AT1G68875, AT1G68907, AT1G68920, AT1G68935, AT1G68970, AT1G69030, AT1G69080, AT1G69130, AT1G69140, AT1G69170, AT1G69210, AT1G69250, AT1G69300, AT1G69350, AT1G69360, AT1G69420, AT1G69470, AT1G69485, AT1G69526, AT1G69570, AT1G69572, AT1G69580, AT1G69610, AT1G69760, AT1G69790,
AT1G69800, AT1G69818, AT1G69825, AT1G69840, AT1G69860, AT1G69890, AT1G69910, AT1G70000, AT1G70020, AT1G70030, AT1G70080, AT1G70100, AT1G70120, AT1G70130, AT1G70180, AT1G70200, AT1G70220, AT1G70270, AT1G70280, AT1G70360, AT1G70380, AT1G70390, AT1G70400, AT1G70420, AT1G70500,
AT1G70505, AT1G70518, AT1G70550, AT1G70630, AT1G70740, AT1G70750, AT1G70770, AT1G70780, AT1G70782, AT1G70880, AT1G70885, AT1G70944, AT1G70960, AT1G70970, AT1G70985, AT1G70990, AT1G71020, AT1G71110, AT1G71240, AT1G71360, AT1G71420, AT1G71520, AT1G71690, AT1G71710, AT1G71760,
AT1G71810, AT1G71870, AT1G71940, AT1G71950, AT1G72010, AT1G72175, AT1G72180, AT1G72190, AT1G72200, AT1G72210, AT1G72220, AT1G72270, AT1G72340, AT1G72416, AT1G72420, AT1G72430, AT1G72490, AT1G72570, AT1G72600, AT1G72690, AT1G72700, AT1G72720, AT1G72790, AT1G72840, AT1G72950,
AT1G72960, AT1G73110, AT1G73130, AT1G73200, AT1G73325, AT1G73390, AT1G73400, AT1G73440, AT1G73470, AT1G73510, AT1G73530, AT1G73580, AT1G73620, AT1G73630, AT1G73650, AT1G73660, AT1G73850, AT1G73890, AT1G74010, AT1G74130, AT1G74205, AT1G74240, AT1G74300, AT1G74320, AT1G74390,
AT1G74410, AT1G74440, AT1G74458, AT1G74510, AT1G74580, AT1G74680, AT1G74730, AT1G74790, AT1G74840, AT1G74940, AT1G75060, AT1G75090, AT1G75210, AT1G75295, AT1G75360, AT1G75394, AT1G75460, AT1G75510, AT1G75530, AT1G75560, AT1G75580, AT1G75590, AT1G75600, AT1G75620, AT1G75670,
AT1G75710, AT1G75717, AT1G75730, AT1G75760, AT1G75800, AT1G75810, AT1G75891, AT1G75920, AT1G75980, AT1G75990, AT1G76010, AT1G76070, AT1G76110, AT1G76140, AT1G76270, AT1G76290, AT1G76360, AT1G76380, AT1G76400, AT1G76405, AT1G76450, AT1G76470, AT1G76510, AT1G76580, AT1G76590,
AT1G76600, AT1G76610, AT1G76620, AT1G76660, AT1G76700, AT1G76720, AT1G76780, AT1G76800, AT1G76878, AT1G76880, AT1G76892, AT1G76910, AT1G76940, AT1G76954, AT1G76994, AT1G77020, AT1G77060, AT1G77145, AT1G77280, AT1G77310, AT1G77340, AT1G77400, AT1G77405, AT1G77460, AT1G77480,
AT1G77500, AT1G77525, AT1G77580, AT1G77600, AT1G77610, AT1G77620, AT1G77640, AT1G77655, AT1G77660, AT1G77680, AT1G77682, AT1G77750, AT1G77765, AT1G77855, AT1G77885, AT1G77890, AT1G77910, AT1G77940, AT1G78030, AT1G78060, AT1G78110, AT1G78170, AT1G78200, AT1G78210, AT1G78250,
AT1G78265, AT1G78280, AT1G78400, AT1G78420, AT1G78450, AT1G78500, AT1G78530, AT1G78720, AT1G78865, AT1G78890, AT1G78930, AT1G78940, AT1G78995, AT1G79120, AT1G79240, AT1G79420, AT1G79480, AT1G79520, AT1G79720, AT1G79740, AT1G79770, AT1G79990, AT1G80020, AT1G80030, AT1G80120,
AT1G80140, AT1G80200, AT1G80220, AT1G80360, AT1G80450, AT1G80510, AT1G80610, AT1G80620, AT1G80630, AT1G80640, AT1G80745, AT1G80810, AT1G80831, AT1G80880, AT1G80890, AT1G80960, AT1G80970, AT2G01023, AT2G01050, AT2G01080, AT2G01130, AT2G01210, AT2G01240, AT2G01275, AT2G01410,
AT2G01460, AT2G01550, AT2G01560, AT2G01580, AT2G01690, AT2G01710, AT2G01755, AT2G01800, AT2G01810, AT2G01818, AT2G01820, AT2G01900, AT2G01913, AT2G01990, AT2G02060, AT2G02103, AT2G02110, AT2G02370, AT2G02410, AT2G02430, AT2G02510, AT2G02520, AT2G02630, AT2G02680, AT2G02690,
AT2G02700, AT2G02880, AT2G02900, AT2G02910, AT2G02960, AT2G03110, AT2G03240, AT2G03250, AT2G03270, AT2G03280, AT2G03291, AT2G03300, AT2G03310, AT2G03350, AT2G03370, AT2G03490, AT2G03500, AT2G03510, AT2G03570, AT2G03580, AT2G03650, AT2G03700, AT2G03740, AT2G03770, AT2G03790,
AT2G03913, AT2G03930, AT2G03955, AT2G03958, AT2G03970, AT2G04020, AT2G04031, AT2G04034, AT2G04036, AT2G04045, AT2G04047, AT2G04050, AT2G04070, AT2G04170, AT2G04200, AT2G04210, AT2G04220, AT2G04260, AT2G04290, AT2G04340, AT2G04360, AT2G04470, AT2G04495, AT2G04500, AT2G04540,
AT2G04675, AT2G04700, AT2G04730, AT2G04740, AT2G04795, AT2G04800, AT2G04870, AT2G04925, AT2G05020, AT2G05025, AT2G05030, AT2G05050, AT2G05110, AT2G05150, AT2G05200, AT2G05250, AT2G05270, AT2G05294, AT2G05330, AT2G05340, AT2G05350, AT2G05360, AT2G05390, AT2G05410, AT2G05420,
AT2G05500, AT2G05540, AT2G05560, AT2G05570, AT2G05580, AT2G05600, AT2G05803, AT2G05812, AT2G05820, AT2G05830, AT2G05845, AT2G05910, AT2G05914, AT2G05935, AT2G05950, AT2G05980, AT2G05985, AT2G06020, AT2G06040, AT2G06080, AT2G06150, AT2G06235, AT2G06280, AT2G06390, AT2G06400,
AT2G06410, AT2G06500, AT2G06560, AT2G06750, AT2G06760, AT2G06770, AT2G06775, AT2G06822, AT2G06875, AT2G06880, AT2G06922, AT2G06985, AT2G07000, AT2G07042, AT2G07070, AT2G07090, AT2G07150, AT2G07170, AT2G07180, AT2G07190, AT2G07210, AT2G07230, AT2G07240, AT2G07270, AT2G07280,
AT2G07300, AT2G07320, AT2G07420, AT2G07470, AT2G07521, AT2G07540, AT2G07550, AT2G07580, AT2G07687, AT2G07716, AT2G07780, AT2G07788, AT2G07789, AT2G07791, AT2G07811, AT2G07880, AT2G09900, AT2G09992, AT2G10020, AT2G10030, AT2G10050, AT2G10253, AT2G10256, AT2G10260, AT2G10265,
AT2G10330, AT2G10405, AT2G10420, AT2G10537, AT2G10555, AT2G10602, AT2G10605, AT2G10608, AT2G10730, AT2G10820, AT2G10910, AT2G10940, AT2G10970, AT2G10975, AT2G10980, AT2G11005, AT2G11135, AT2G11140, AT2G11150, AT2G11165, AT2G11210, AT2G11220, AT2G11240, AT2G11270, AT2G11330,
AT2G11345, AT2G11462, AT2G11600, AT2G11620, AT2G11640, AT2G11720, AT2G11730, AT2G11800, AT2G11870, AT2G11983, AT2G12320, AT2G12325, AT2G12330, AT2G12340, AT2G12408, AT2G12410, AT2G12440, AT2G12450, AT2G12500, AT2G12640, AT2G12660, AT2G12920, AT2G12950, AT2G13060, AT2G13110,
AT2G13115, AT2G13116, AT2G13118, AT2G13120, AT2G13145, AT2G13150, AT2G13170, AT2G13274, AT2G13295, AT2G13350, AT2G13363, AT2G13440, AT2G13450, AT2G13469, AT2G13510, AT2G13520, AT2G13542, AT2G13550, AT2G13590, AT2G13690, AT2G13706, AT2G13720, AT2G13730, AT2G13851, AT2G13890,
AT2G13900, AT2G13980, AT2G13990, AT2G14090, AT2G14110, AT2G14160, AT2G14180, AT2G14190, AT2G14200, AT2G14206, AT2G14220, AT2G14247, AT2G14270, AT2G14280, AT2G14500, AT2G14510, AT2G14520, AT2G14600, AT2G14630, AT2G14692, AT2G14700, AT2G14790, AT2G14793, AT2G14830, AT2G14860,
AT2G14870, AT2G14980, AT2G14990, AT2G15010, AT2G15012, AT2G15025, AT2G15100, AT2G15150, AT2G15170, AT2G15180, AT2G15240, AT2G15250, AT2G15270, AT2G15320, AT2G15325, AT2G15340, AT2G15360, AT2G15440, AT2G15500, AT2G15710, AT2G15720, AT2G15730, AT2G15740, AT2G15750, AT2G15760,
AT2G15780, AT2G15800, AT2G15830, AT2G15850, AT2G15870, AT2G16000, AT2G16005, AT2G16019, AT2G16050, AT2G16140, AT2G16190, AT2G16200, AT2G16220, AT2G16225, AT2G16290, AT2G16365, AT2G16385, AT2G16405, AT2G16410, AT2G16450, AT2G16530, AT2G16535, AT2G16560, AT2G16592, AT2G16630,
AT2G16668, AT2G16670, AT2G16680, AT2G16690, AT2G16810, AT2G16860, AT2G16870, AT2G16881, AT2G16895, AT2G16900, AT2G16905, AT2G16940, AT2G16955, AT2G16990, AT2G17060, AT2G17080, AT2G17110, AT2G17115, AT2G17140, AT2G17150, AT2G17295, AT2G17305, AT2G17442, AT2G17460, AT2G17500,
AT2G17525, AT2G17540, AT2G17723, AT2G17760, AT2G17830, AT2G17860, AT2G17880, AT2G17920, AT2G17930, AT2G17970, AT2G17990, AT2G18070, AT2G18140, AT2G18150, AT2G18162, AT2G18193, AT2G18220, AT2G18320, AT2G18360, AT2G18410, AT2G18480, AT2G18540, AT2G18570, AT2G18590, AT2G18600,
AT2G18630, AT2G18735, AT2G18750, AT2G18770, AT2G18780, AT2G18850, AT2G18890, AT2G18910, AT2G18920, AT2G18969, AT2G19010, AT2G19060, AT2G19090, AT2G19100, AT2G19120, AT2G19130, AT2G19150, AT2G19160, AT2G19180, AT2G19210, AT2G19240, AT2G19250, AT2G19290, AT2G19310, AT2G19340
